Organism: Homo sapiens
Source: Harmonizome dataset Reactome Pathways 2014
Set type: pathway

Genes (127):
RPL19, RPLP1, RPS9, RPL18A, POM121, RPS21, RPS3A, NUP133, RPL21, POLR2C, RPL17, RPS26, RPL35A, RPL26, RPL35, RPS10, POLR2J, NUP37, RPS13, RPS2, RPL7A, RPS16, POLR2F, RPS25, RPS28,
RPS27, GRSF1, RPL5, NUP107, RPL41, RPL23, TPR, NUP54, RPL37A, RPS11, POLR2I, NUP42, RPL32, RPS19, RPL13A, NUP62, RPS24, FAU, RPL26L1, POLR2L, RPL18, NUP35, RPS8, POLR2E, NUP43,
RPS4X, DNAJC3, POLR2D, AAAS, POLR2H, RPS23, RPL36A, POLR2B, RPS3, SEH1L, RPL12, RPL9, RPL4, RPS15A, RPL15, RPS6, NUP155, RPL34, RPLP0, RPL29, NUP153, RPL3L, NUP98, NUP88, RPL31,
RAE1, RPL30, RPS4Y1, NUP214, UBA52, RPL6, RPL3, NUP188, RPS18, RPL7, RPS14, RPL22, POLR2G, NUP50, NUP58, GTF2F2, RPL11, RPS5, RANBP2, POLR2K, RPL10A, NUP205, RPL24, NUP85, IPO5,
RPLP2, RPL14, HSP90AA1, RPL13, RPS29, POLR2A, RPS17, GTF2F1, NUP160, NUP93, RPS7, RPL23A, RPS12, RPSA, RPL27A, NUP210, RPS15, RPL8, RPS27A, RPL37, RPL38, RPL36, RPL28, RPL27, RPL10,
RPL39, RPS20

Gene list: Influenza Viral RNA Transcription and Replication
Link: http://www.reactome.org/PathwayBrowser/#/R-HSA-168273
